GW396574X
Homo sapiens, DSigDB

Evidence: kinase inhibitor profiling, GSK panel

Targets (6):
- AURKA (aurora kinase A): 6.94% of control activity at 1uM
- CDK2 (cyclin dependent kinase 2): -2.93% of control activity at 0.1uM; 7.57% of control activity at 1uM
- CDK3 (cyclin dependent kinase 3): 0.86% of control activity at 1uM
- CDK6 (cyclin dependent kinase 6): 8.58% of control activity at 1uM
- CSF1R (colony stimulating factor 1 receptor): 13.19% of control activity at 1uM
- NUAK1 (NUAK family kinase 1): 12.68% of control activity at 1uM
